GOBP_ANTIGEN_RECEPTOR_MEDIATED_SIGNALING_PATHWAY
Mus musculus, MSigDB 2026.2.Mm, GO biological process

antigen receptor-mediated signaling pathway

Exact source: GO:0050851

Members (214):
Crkl, Foxp1, Skint7, Prkcb, Btk, Mapk1, Taok3, Itpripl1, Rela, Skint8, Psen1, Hras, Fcrl5, Skint6, Csk, Rab29, Ripk2, Themis2, Pram1, Slc39a6, Usp9x, Khdrbs1, Plcg2, Bmx, Stap1,
Rftn1, Nectin2, Txk, Gps2, Btnl6, Fcer1g, Traf6, Ptpn2, Fcho1, Usp12, Fyb2, Btnl1, Fyb1, Gcsam, Nfam1, Vtcn1, Plekha1, Lag3, Ubr2, Nfkbia, Stk11, Dusp22, Nfkb1, Cbl, Rps3,
Bax, Eif2b5, Btnl12, Cd4, Ermap, Rc3h2, Skint1, Usp46, Clec2i, Clec2g, Cd79a, Braf, Skint2, Fosl2, Cd8a, Prkd2, Skap1, Nckap1l, Ighm, Ctla4, Cd81, Cd38, Ptpn11, Sla2, Lax1,
Wnk1, Sh2b2, Fgl1, Gata3, Itk, Malt1, Siva1, Shc1, Phpt1, Cd5, Bcl10, Card11, Ptprj, Cd3d, Pawr, Stoml2, Fyn, Btnl10, Lyn, Pdcd1lg2, Tec, Ms4a1, Prnp, Nfkbiz, Nfkbid,
Thy1, Pde4b, Vav3, Sppl3, Grb2, Clec2e, Trat1, Ptprc, Skint3, Abl1, Bcl2a1d, Klhl6, Btrc, Eif2b1, Dgkz, Cd226, Ptpn6, Clec2d, Ccr7, Plcg1, Elf1, Pdcd1, Btnl2, Fcmr, Arpp21,
Themis3, Pvrig, Foxp3, Cacnb3, Dusp3, Cd247, Prkch, Cyrib, Eif2b4, Nras, Blnk, Skint10, Skint5, Rc3h1, Skint4, Clec2h, Cd274, Ube2n, Bcl2, Skint11, Cd79b, Cacnb4, Cd22, Mef2c, Plcl2,
Ifng, Lime1, Rnf31, Ceacam1, Lat, Shb, Cd86, Zfp683, Skint9, Carmil2, Clec2f, Nck1, Cblb, Cd2ap, Btnl4, Nfatc2, Ubash3a, Lipa, Themis, Cd3g, Zc3h12a, Btn1a1, Cd300a, Cd72, Pde4d,
Lat2, Cd28, Ighe, Cd80, Eif2b2, Blk, Cd276, Tespa1, Laptm5, Dennd1b, Zap70, Kcnn4, Eif2b3, Slc39a10, Ezr, Mog, Rbck1, Lpxn, Ikbkg, Bcar1, Cd53, Lcp2, Psen2, Cd19, Btnl9,
Sos1, Ptpn22, Cd160, Ada, Lck, Sh2d1a, Syk, Lgals3, Btn2a2, Tnfrsf21, Cmtm3, Cd3e, Cyld, Icosl
